Compound: R(+)-6-Bromo-APB hydrobromide
Species: Homo sapiens
Database: Probes & Drugs

Targets (9):
- BLM (BLM RecQ like helicase): biochemical pActivity 4.45
- LMNA (lamin A/C): biochemical pActivity 4.9
- PMP22 (peripheral myelin protein 22): biochemical pActivity 4.82
- DRD1 (dopamine receptor D1): biochemical pActivity 8.52; cellular pActivity 6.42
- DRD2 (dopamine receptor D2): biochemical pActivity 6.46; cellular pActivity 6.31
- GMNN (geminin DNA replication inhibitor): biochemical pActivity 4.85
- MAPT (microtubule associated protein tau): biochemical pActivity 5.22
- MTOR (mechanistic target of rapamycin kinase): cellular pActivity 4.61
- KDM4E (lysine demethylase 4E): biochemical pActivity 4.85
